GO term: lipid droplet disassembly
Species: Sus scrofa
Database: Gene Ontology annotations
Description: The disaggregation of a lipid particle into its constituent components.
Identifier: GO:1905691
Synonyms: adiposome disassembly; lipid body disassembly; lipid droplet reserve breakdown; lipid particle disassembly
Parent terms: is a lipid droplet organization; is a organelle disassembly
Aspect: biological process
Evidence codes: IEA electronic annotation; ISS sequence or structural similarity

Genes annotated directly (5):
- PRKAA2 (protein kinase AMP-activated catalytic subunit alpha 2): acts upstream of positive effect, ISS
- PRKAA1 (protein kinase AMP-activated catalytic subunit alpha 1): acts upstream of positive effect, ISS
- PLIN3 (perilipin 3): involved in, ISS
- PNPLA2 (patatin like phospholipase domain containing 2): involved in, IEA
- PLIN2 (perilipin 2): involved in, ISS
